# zygomatic arch hypoplasia

Organism: Mus musculus
Source: Mouse Genome Informatics, Mammalian Phenotype annotations of single-gene genotypes

decrease in the number of normal cells in normal arrangement in the zygomatic arch, typically resulting in decreased size

Genes whose perturbation gives this phenotype (2):
- Trps1 (transcriptional repressor GATA binding 1): Trps1<tm1.1Shiv>/Trps1<tm1.1Shiv> PMID:31130868
- Tcof1 (treacle ribosome biogenesis factor 1): Tcof1<tm1Mjd>/Tcof1<+> PMID:10888597

Identifier: MP:0030377
Synonyms: hypoplastic malar arch; hypoplastic zygoma; hypoplastic zygomatic arch
Parent terms: is a abnormal zygomatic arch morphology; is a facial bone hypoplasia
